GO term: phenylalanyl-tRNA aminoacylation
Species: Bos taurus
Database: Gene Ontology annotations
Description: The process of coupling phenylalanine to phenylalanyl-tRNA, catalyzed by phenylalanyl-tRNA synthetase. The phenylalanyl-tRNA synthetase is a class-II synthetase. However, unlike other class II enzymes, The activated amino acid is transferred to the 2'-OH group of a phenylalanine-accepting tRNA. The 2'-O-aminoacyl-tRNA will ultimately migrate to the 3' position via transesterification.
Identifier: GO:0006432
Parent terms: is a tRNA aminoacylation for protein translation
Aspect: biological process
Evidence codes: IEA electronic annotation

Genes annotated directly: involved in, IEA (4):
- FARS2 (phenylalanyl-tRNA synthetase 2, mitochondrial)
- FARSA (phenylalanyl-tRNA synthetase subunit alpha)
- FARSB (phenylalanyl-tRNA synthetase subunit beta)
- LRRC47 (leucine rich repeat containing 47)
